# positive regulation of syncytium formation by plasma membrane fusion

Organism: Mus musculus
Source: Gene Ontology annotations
Aspect: biological process
Evidence codes: IEA electronic annotation; IGI genetic interaction; ISO sequence orthology

Any process that increases the frequency, rate or extent of the formation of a syncytium, a mass of cytoplasm containing several nuclei enclosed within a single plasma membrane, by the fusion of the plasma membranes of two or more individual cells.

Genes annotated directly (3):
- Camk1 (calcium/calmodulin-dependent protein kinase I): involved in, IEA; ISO
- Gcm1 (glial cells missing homolog 1): acts upstream of or within, IGI with Nfe2 (positively regulates syncytium formation by cell-cell fusion) PMID:21558372
- Rapgef3 (Rap guanine nucleotide exchange factor (GEF) 3): involved in, IEA; ISO

Further genes annotated to more specific terms (25):
- Scgb3a1 (secretoglobin, family 3A, member 1)
- Tyrobp (TYRO protein tyrosine kinase binding protein)
- Dcstamp (dendrocyte expressed seven transmembrane protein)
- Cxcl12 (C-X-C motif chemokine ligand 12)
- Capn2 (calpain 2)
- Dnmt1 (DNA methyltransferase 1)
- Il4ra (interleukin 4 receptor, alpha)
- Il4 (interleukin 4)
- Adam9 (ADAM metallopeptidase domain 9)
- Trem2 (triggering receptor expressed on myeloid cells 2)
- Ccl8 (C-C motif chemokine ligand 8)
- Cxcl9 (C-X-C motif chemokine ligand 9)
- Ripor2 (RHO family interacting cell polarization regulator 2)
- Gdf15 (growth differentiation factor 15)
- Smarca4 (SWI/SNF related, matrix associated, actin dependent regulator of chromatin, subfamily a, member 4)
- Ehd1 (EH-domain containing 1)
- Ocstamp (osteoclast stimulatory transmembrane protein)
- Adgrb1 (adhesion G protein-coupled receptor B1)
- Tnfsf14 (tumor necrosis factor (ligand) superfamily, member 14)
- Cd53 (CD53 antigen)
- Myod1 (myogenic differentiation 1)
- Ehd2 (EH-domain containing 2)
- Nfatc2 (nuclear factor of activated T cells, cytoplasmic, calcineurin dependent 2)
- Mapk14 (mitogen-activated protein kinase 14)
- Flt3l (FMS-like tyrosine kinase 3 ligand)

Identifier: GO:0060143
Parent terms: is a positive regulation of cellular component organization; is a regulation of syncytium formation by plasma membrane fusion
Regulates: positively regulates syncytium formation by cell-cell fusion
Child terms with annotated genes: positive regulation of macrophage fusion (7); positive regulation of myoblast fusion (18)
